Organism: Caenorhabditis elegans
Source: WormEnrichr library Coexpression Predicted GO Cellular Component 2018
Set type: genes predicted for the term from their co-expression with genes already linked to it

Genes (90):
such-1, dvc-1, pie-1, oma-2, asfl-1, cdc-25.1, glh-3, tbc-2, abi-1, orc-1, immt-2, T12C9.7, fbf-1, klp-19, plk-2, wrn-1, puf-8, puf-5, gla-3, sdha-2, mre-11, exo-3, F52C6.3, snpc-1.2, tdpt-1,
smc-5, wee-1.3, rtel-1, mut-7, zim-2, rnp-8, deps-1, M116.5, mex-5, dsb-2, wago-1, spn-4, nse-4, smc-6, ntl-2.2, kca-1, htp-3, atx-3, cyb-2.1, dgtr-1, hmg-12, nse-1, gld-3, cep-1, cec-10,
hop-1, rpn-5, usip-1, spd-5, tdc-1, cye-1, prg-1, glp-1, daf-18, glh-2, msh-2, hrde-1, rpt-1, pgl-2, rga-3, ythc-2, nfx-1, ztf-8, rec-8, syp-4, cpb-3, rad-51, egg-4, ima-1, sep-1,
cas-2, wdr-5.3, pold-1, ima-2, ego-1, rad-54.L, him-3, rcor-1, chl-1, polh-1, zyg-11, clk-2, zim-3, cyb-2.2, dna-2

Gene set: synaptonemal complex (GO:0000795)
